GO term: tRNA pseudouridine(31) synthase activity
Species: Rattus norvegicus
Database: Gene Ontology annotations
Description: Catalysis of the reaction: uridine(31) in tRNA = pseudouridine(31) in tRNA.
Identifier: GO:0160152
Parent terms: is a tRNA pseudouridine synthase activity
Aspect: molecular function
Evidence codes: IEA electronic annotation

Genes annotated directly (1):
- Rpusd2 (RNA pseudouridine synthase domain containing 2): enables, IEA
